TRERF1 (transcriptional regulating factor 1)
Homo sapiens, ChEA3 tissue library, circulatory

Content: genes co-expressed with the factor in samples of this tissue

Co-expressed genes (300):
SEPTIN9, PIK3R2, ASIC1, RARG, FZD2, SAMD4B, EEIG1, CRTC1, MNT, BCL3, TMEM8B, SDC3, ZCCHC24, MAMSTR, VAMP1, SEC16B, TTC7A, MAP1A, LHPP, PGAP3, ALAD, BCL9L, BAHCC1, CAPN5, IQSEC2,
NFIX, NRSN2, MAST3, EGFR, NLGN2, ANXA11, ADGRB2, C22orf46P, B3GNT9, PRRX1, PRRT1, SSH3, RIN1, GPC1, CTF1, ZBTB4, SIX5, OSMR, AKT2, CLIP3, TUBG2, SNX21, ERBB2, PRAF2, PCDHGC3,
EPS8L2, C3orf18, FBXL8, PLXNB2, PLEKHH3, MAPRE3, RIN3, TMEM200B, CDC42EP4, KCND1, VSIR, TEF, CORO2B, TIMP2, RING1, PIGT, GSE1, NAB2, SYNGR1, PPDPF, COL6A1, GLI2, AHRR, MED29, TFE3,
CERCAM, SPRED2, CCBE1, NCDN, ABHD14B, KIRREL1, CUEDC1, CYB561D1, DENND2B, CYB5R3, DIRAS3, AC234582.1, RP11-96C23.11, PCOLCE, TMEM175, FTCD, CT62, NT5DC1, RP4-800G7.2, TRNP1, SYDE1, EVC, SNAI2, BACE1, PTPRJ,
CDK20, ITM2C, LGALS3BP, ZHX3, COL6A2, PC, BMERB1, ABHD8, AC006987.4, NUMBL, COL1A2, CNTNAP1, ECM1, SH3BP1, PARP3, SLC16A2, CCL27, PMM1, D2HGDH, TESK1, TNFRSF1A, CTC-281F24.5, GGT7, NCKIPSD, CST3,
HSF4, NCKAP5, ABTB1, PAK1, SV2A, GALNS, ADAMTS13, DVL3, ANKRD34A, CSF1, SFRP1, CYP2S1, CRMP1, HGF, IGFBP6, PIP5KL1, RP11-5A19.5, MMP24OS, SLC45A1, DENND1A, GLI4, PEX11G, PORCN, EPB41L1, ZSCAN12P1,
TNRC18, ARHGAP1, ZER1, THAP8, ZNF865, BCORL1, AC090958.5, SYVN1, VASN, CYTH3, PABPC1L, PCDHGA12, GLI1, TMEM256-PLSCR3, TRIM8, PTBP1P, SIDT2, FAM3A, TBC1D17, AJM1, RAB3A, MN1, ZNF575, GLIS2, LDOC1,
ZNF703, MACROH2A2, RCOR2, PIGZ, MXRA8, CTIF, ALKBH6, SLC13A3, IRS1, TNFSF12, USP20, CLMP, SORBS3, PLPPR2, ZBTB12, P3H2, AC112497.1, AL513122.1, ADAMTS2, TBC1D10A, GPR153, SNX33, GPAA1, ABHD16B, TSPAN4,
HIPK4, SLC22A17, ELK1, SSC5D, CNNM4, CTSD, RAB3IL1, SDF4, ACOX2, ANKRD35, ARNT2, SMPD1, HEG1, MAPK7, AP2A1, IGFBP4, OAF, SSX2IP, LMF2, MDGA1, RNF112, MRC2, BET1L, MLF2, AIFM2,
GRIN2D, RP11-29H23.5, ATP6V1G2, RP11-274B21.4, EVI5L, CYGB, CACNB1, NID2, RHBDL1, SMIM10L2B, FKBP10, CCDC183, PRRT3, MMP17, PACS1, C11orf68, ABHD4, FBF1, EFEMP2, PIANP, PPARD, ADGRE5, NPR2, AVPI1, IER5L,
ZNF580, RP5-966M1.6, CFAP410, AL034550.1, CIMAP1C, METRN, MNMIP1, YAP1, TSSK6, HFE, CRAT, HDDC2, C1RL, JAKMIP3, SOWAHC, TMEM198, AC241585.1, IQCE, ARR3, SCAMP4, CFAP184, MRGPRF, APLP1, JOSD2, TXNDC2,
RP5-1187M17.10, FAAP20, AGPAT1, DLG5, RP4-669L17.8, TPBG, SLC38A12, BCL9, TSKU, AC006987.6, LARP6, GLYATL2, APPL2, KCTD7, PRCD, EPHX1, FBN1, AL049829.1, PDK2, RTL8C, AC145212.2, CD248, CXCL12, LOXL1, GJD3
